Set: Plaque, Atherosclerotic
Species: Homo sapiens
Database: Enrichr library PhenGenI Association 2021
Set type: genes mapped to variants associated with a trait
Resource: https://www.ncbi.nlm.nih.gov/gap/phegeni

Genes (105):
- USPL1 (ubiquitin specific peptidase like 1)
- EMB (embigin)
- HNRNPCP9 (heterogeneous nuclear ribonucleoprotein C pseudogene 9)
- ABHD17C (abhydrolase domain containing 17C, depalmitoylase)
- AJAP1 (adherens junctions associated protein 1)
- CDKN2B-AS1 (CDKN2B and CDKN2A antisense cis and trans regulatory RNA 1)
- SPIRE1 (spire type actin nucleation factor 1)
- PTPRN2 (protein tyrosine phosphatase receptor type N2)
- PKIB (cAMP-dependent protein kinase inhibitor beta)
- C12orf75 (chromosome 12 open reading frame 75)
- CFDP1 (chromatin remodeling protein CFDP1)
- KCNH8 (potassium voltage-gated channel subfamily H member 8)
- MIR4417
- MTND4P11 (MT-ND4 pseudogene 11)
- LARGE-AS1 (LARGE antisense RNA 1)
- LOC101929507
- WARS2P1 (tryptophanyl tRNA synthetase 2 pseudogene 1)
- FARSBP1 (FARSB pseudogene 1)
- ABCA4 (ATP binding cassette subfamily A member 4)
- SNRPD2P1 (small nuclear ribonucleoprotein D2 pseudogene 1)
- ROBO1 (roundabout guidance receptor 1)
- RPL35P1 (ribosomal protein L35 pseudogene 1)
- FABP7 (fatty acid binding protein 7)
- TSPAN11 (tetraspanin 11)
- ZNF385D (zinc finger protein 385D)
- MIR4778 (microRNA 4778)
- IRX5 (iroquois homeobox 5)
- RPS3AP32 (RPS3A pseudogene 32)
- LINC00877 (long independently transcribed non-coding RNA 877)
- CEBPB (CCAAT enhancer binding protein beta)
- GYPA (glycophorin A (MNS blood group))
- ATRNL1 (attractin like 1)
- CD80 (CD80 molecule)
- ARVCF (ARVCF delta catenin family member)
- GFY (golgi associated olfactory signaling regulator)
- ABI3BP (ABI family member 3 binding protein)
- FAT1 (FAT atypical cadherin 1)
- SFXN2 (sideroflexin 2)
- CLLU1-AS1 (CLLU1 antisense RNA 1)
- TOMM22P6 (TOMM22 pseudogene 6)
- RNA5SP79 (RNA, 5S ribosomal pseudogene 79)
- JPH1 (junctophilin 1)
- PTPN2P2 (PTPN2 pseudogene 2)
- SEMA6D (semaphorin 6D)
- KCNQ5 (potassium voltage-gated channel subfamily Q member 5)
- CCDC71L (coiled-coil domain containing 71 like)
- EDNRA (endothelin receptor type A)
- SYNM (synemin)
- PRMT5P1 (protein arginine methyltransferase 5 pseudogene 1)
- ZFHX3 (zinc finger homeobox 3)
- PPP1R12B (protein phosphatase 1 regulatory subunit 12B)
- PROK2 (prokineticin 2)
- RPSAP21 (ribosomal protein SA pseudogene 21)
- KRT18P33 (keratin 18 pseudogene 33)
- ISX (intestine specific homeobox)
- PHACTR1 (phosphatase and actin regulator 1)
- C1orf198 (chromosome 1 open reading frame 198)
- MARK2P16 (MARK2 pseudogene 16)
- RNA5SP236 (RNA, 5S ribosomal pseudogene 236)
- OTOL1 (otolin 1)
- PARP8 (poly(ADP-ribose) polymerase family member 8)
- GEM (GTP binding protein overexpressed in skeletal muscle)
- BCAR1 (BCAR1 scaffold protein, Cas family member)
- OAZ3 (ornithine decarboxylase antizyme 3)
- LOC202181
- FAM89A (family with sequence similarity 89 member A)
- CASC18 (cancer susceptibility 18)
- RPL21P106 (ribosomal protein L21 pseudogene 106)
- MXD1 (MAX dimerization protein 1)
- PTPRT (protein tyrosine phosphatase receptor type T)
- RPL12P11 (ribosomal protein L12 pseudogene 11)
- RPS10P12 (ribosomal protein S10 pseudogene 12)
- PCSK5 (proprotein convertase subtilisin/kexin type 5)
- PRKD1 (protein kinase D1)
- COX6CP2 (cytochrome c oxidase subunit 6C pseudogene 2)
- LDLR (low density lipoprotein receptor)
- MRPL37 (mitochondrial ribosomal protein L37)
- WBP1L (WW domain binding protein 1 like)
- RPS17P15 (ribosomal protein S17 pseudogene 15)
- ANTXR2 (ANTXR cell adhesion molecule 2)
- QTRT1 (queuine tRNA-ribosyltransferase catalytic subunit 1)
- COL25A1 (collagen type XXV alpha 1 chain)
- SERBP1 (SERPINE1 mRNA binding protein 1)
- TP73 (tumor protein p73)
- POU2AF2 (POU class 2 homeobox associating factor 2)
- ERG (ETS transcription factor ERG)
- APOC1 (apolipoprotein C1)
- SQOR (sulfide quinone oxidoreductase)
- SNRPN (small nuclear ribonucleoprotein polypeptide N)
- RPS6P24 (ribosomal protein S6 pseudogene 24)
- GHSR (growth hormone secretagogue receptor)
- RAD23BP1 (RAD23B pseudogene 1)
- IRX6 (iroquois homeobox 6)
- MRPS36P2 (mitochondrial ribosomal protein S36 pseudogene 2)
- BRDT (bromodomain testis associated)
- PCAT4 (prostate cancer associated transcript 4)
- PGPEP1L (pyroglutamyl-peptidase I like)
- TGFBR3 (transforming growth factor beta receptor 3)
- RPS4XP10 (ribosomal protein S4X pseudogene 10)
- TNFSF10 (TNF superfamily member 10)
- NUB1 (negative regulator of ubiquitin like proteins 1)
- RBFOX1 (RNA binding fox-1 homolog 1)
- CCL26 (C-C motif chemokine ligand 26)
- RPL31P26 (ribosomal protein L31 pseudogene 26)
- TMEM170A (transmembrane protein 170A)
